Organism: Macaca mulatta
Source: Gene Ontology annotations
Aspect: biological process
Evidence codes: IBA biological aspect of ancestor

Genes annotated directly (1):
- A0A5F8AAQ7: involved in, IBA

GO term: negative regulation of high-density lipoprotein particle clearance
Any process that decreases the rate, frequency or extent of high-density lipoprotein particle clearance. High-density lipoprotein particle clearance is the process in which a high-density lipoprotein particle is removed from the blood via receptor-mediated endocytosis and its constituent parts degraded.
Identifier: GO:0010987
Parent terms: is a regulation of high-density lipoprotein particle clearance; is a negative regulation of lipoprotein particle clearance
Regulates: negatively regulates high-density lipoprotein particle clearance
